# regulation of cellular catabolic process (GO:0031329)

Organism: Caenorhabditis elegans
Source: WormEnrichr library GO Biological Process AutoRIF Predicted zscore
Set type: genes predicted for the term from their co-expression with genes already linked to it

Genes (199):
aat-5, abts-3, acy-2, aex-3, amt-3, apt-9, arcp-1, avr-14, B0198.3, bug-1, C03H5.6, cab-1, cah-6, camt-1, ccb-1, cdka-1, cest-19, cha-1, che-12, che-7, cho-1, ckr-2, clh-2, clip-1, cmk-1,
cpna-5, daf-37, daf-5, dgk-1, dgk-3, dgk-5, DH11.5, dmsr-1, dmsr-8, dop-2, dop-5, drn-1, dyn-1, eat-4, egl-10, egl-2, egl-21, egl-8, exp-2, F10E7.9, F19C6.3, F20D6.8, F21D12.3, F28E10.1, F32B5.7,
F54C9.7, F54G2.1, F57C7.4, flp-1, fmil-1, frm-3, frm-8, gar-1, gar-2, gbb-1, glb-24, glb-25, glc-3, glr-5, gnrr-4, gpa-7, gpb-1, gpcp-1, gpr-158, grk-2, H10E21.5, hda-4, hif-1, ida-1, ilcr-1,
jip-1, jnk-1, K02F2.5, K05F1.6, K09E4.4, K09F5.6, kcnl-1, kcnl-3, kin-1, klp-4, kvs-2, kvs-3, lad-2, lev-10, lgc-39, lgc-46, lgc-56, lgc-58, lge-1, lin-14, lin-59, lron-5, M02E1.1, M03C11.1, madd-4,
marc-5, mec-1, mec-18, mec-4, mfsd-6, mgl-3, mpz-1, nca-2, ncx-4, nep-11, nep-26, nhr-1, npr-16, npr-2, nrsn-1, nrx-1, nssp-70, olrn-1, pde-1, pde-3, pde-4, pdf-1, pdfr-1, pghm-1, pitp-1,
pkc-1, plc-1, pll-1, prhg-1, ptl-1, ptp-3, qui-1, rab-3, rbf-1, rga-6, rgs-6, rimb-1, rpy-1, sad-1, sbt-1, scd-2, seb-3, shl-1, sipa-1, slo-1, sma-9, snt-4, sol-1, srsy-2, sul-2,
syd-1, T12A7.2, T28D6.5, tag-180, tax-6, tbc-16, tbc-8, tmc-1, tmem-132, tom-1, tpa-1, trk-1, trp-1, trp-2, twk-17, twk-2, tyra-3, ubc-17, unc-1, unc-10, unc-103, unc-104, unc-13, unc-14, unc-16,
unc-17, unc-18, unc-2, unc-25, unc-31, unc-36, unc-41, unc-53, unc-58, unc-7, unc-73, unc-77, unc-79, unc-80, unc-9, W05H12.1, Y106G6G.2, Y43F8C.3, Y54G2A.26, Y73F8A.5, ZC581.9, zfh-2, zfp-1, ZK721.3
